# Small testicle

Organism: Homo sapiens
Source: Enrichr library DisGeNET
Set type: genes associated with a disease
Resource: https://www.disgenet.org

Genes (109):
- ANOS1 (anosmin 1)
- ARX (aristaless related homeobox)
- ATRX (ATRX chromatin remodeler)
- AXL (AXL receptor tyrosine kinase)
- BBS1 (Bardet-Biedl syndrome 1)
- BBS4 (Bardet-Biedl syndrome 4)
- CCDC141 (coiled-coil domain containing 141)
- CDKN1C (cyclin dependent kinase inhibitor 1C)
- CFTR (CF transmembrane conductance regulator)
- CHD7 (chromodomain helicase DNA binding protein 7)
- CHRM3 (cholinergic receptor muscarinic 3)
- CUL4B (cullin 4B)
- CUL7 (cullin 7)
- CYB5A (cytochrome b5 type A)
- CYP11A1 (cytochrome P450 family 11 subfamily A member 1)
- CYP11B1 (cytochrome P450 family 11 subfamily B member 1)
- CYP17A1 (cytochrome P450 family 17 subfamily A member 1)
- DAZ1 (deleted in azoospermia 1)
- DAZ2 (deleted in azoospermia 2)
- DAZ3 (deleted in azoospermia 3)
- DAZ4 (deleted in azoospermia 4)
- DCAF17 (DDB1 and CUL4 associated factor 17)
- DDX3Y (DEAD-box helicase 3 Y-linked)
- DKC1 (dyskerin pseudouridine synthase 1)
- DMRT3 (doublesex and mab-3 related transcription factor 3)
- DNAJC19 (DnaJ heat shock protein family (Hsp40) member C19)
- DUSP6 (dual specificity phosphatase 6)
- FAM111A (FAM111 trypsin like peptidase A)
- FBN1 (fibrillin 1)
- FEZF1 (FEZ family zinc finger 1)
- FGF17 (fibroblast growth factor 17)
- FGF8 (fibroblast growth factor 8)
- FGFR1 (fibroblast growth factor receptor 1)
- FLRT3 (fibronectin leucine rich transmembrane protein 3)
- FMR1 (fragile X messenger ribonucleoprotein 1)
- FSHB (follicle stimulating hormone subunit beta)
- GATA4 (GATA binding protein 4)
- GLI2 (GLI family zinc finger 2)
- GLI3 (GLI family zinc finger 3)
- GNRH1 (gonadotropin releasing hormone 1)
- GNRHR (gonadotropin releasing hormone receptor)
- HESX1 (HESX homeobox 1)
- HS6ST1 (heparan sulfate 6-O-sulfotransferase 1)
- HSD3B2 (hydroxy-delta-5-steroid dehydrogenase, 3 beta- and steroid delta-isomerase 2)
- HSPG2 (heparan sulfate proteoglycan 2)
- IL17RD (interleukin 17 receptor D)
- KCNJ6 (potassium inwardly rectifying channel subfamily J member 6)
- KISS1 (KiSS-1 metastasis suppressor)
- KISS1R (KISS1 receptor)
- KLHL10 (kelch like family member 10)
- LAS1L (LAS1 like ribosome biogenesis factor)
- LEP (leptin)
- LEPR (leptin receptor)
- LHCGR (luteinizing hormone/choriogonadotropin receptor)
- LHX4 (LIM homeobox 4)
- MAP3K1 (mitogen-activated protein kinase kinase kinase 1)
- MAP3K7 (mitogen-activated protein kinase kinase kinase 7)
- MBTPS2 (membrane bound transcription factor peptidase, site 2)
- MCM8 (minichromosome maintenance 8 homologous recombination repair factor)
- MEIOB (meiosis specific with OB-fold)
- MKKS (MKKS centrosomal shuttling protein)
- NANOS1 (nanos C2HC-type zinc finger 1)
- NR0B1 (nuclear receptor subfamily 0 group B member 1)
- NR5A1 (nuclear receptor subfamily 5 group A member 1)
- NSMF (NMDA receptor synaptonuclear signaling and neuronal migration factor)
- OTX2 (orthodenticle homeobox 2)
- PHF6 (PHD finger protein 6)
- PHF8 (PHD finger protein 8)
- PHGDH (phosphoglycerate dehydrogenase)
- POLR3B (RNA polymerase III subunit B)
- POR (cytochrome p450 oxidoreductase)
- POU1F1 (POU class 1 homeobox 1)
- PQBP1 (polyglutamine binding protein 1)
- PROK2 (prokineticin 2)
- PROKR2 (prokineticin receptor 2)
- PROP1 (PROP paired-like homeobox 1)
- RAB18 (RAB18, member RAS oncogene family)
- RBMY1A1 (RNA binding motif protein Y-linked family 1 member A1)
- RSPO1 (R-spondin 1)
- SAMD9 (sterile alpha motif domain containing 9)
- SDCCAG8 (SHH signaling and ciliogenesis regulator SDCCAG8)
- SEMA3A (semaphorin 3A)
- SEMA3E (semaphorin 3E)
- SLC29A3 (solute carrier family 29 member 3)
- SLC39A4 (solute carrier family 39 member 4)
- SOHLH1 (spermatogenesis and oogenesis specific basic helix-loop-helix 1)
- SOX10 (SRY-box transcription factor 10)
- SOX3 (SRY-box transcription factor 3)
- SOX9 (SRY-box transcription factor 9)
- SPRY4 (sprouty RTK signaling antagonist 4)
- SRA1 (steroid receptor RNA activator 1)
- SRY (sex determining region Y)
- SYCE1 (synaptonemal complex central element protein 1)
- SYCP3 (synaptonemal complex protein 3)
- TAC3 (tachykinin precursor 3)
- TACR3 (tachykinin receptor 3)
- TAF4B (TATA-box binding protein associated factor 4b)
- TBC1D20 (TBC1 domain family member 20)
- TCTN3 (tectonic family member 3)
- TDRD9 (tudor domain containing 9)
- TEX11 (testis expressed 11)
- TSPY1 (testis specific protein Y-linked 1)
- USP9Y (ubiquitin specific peptidase 9 Y-linked)
- VAMP7 (vesicle associated membrane protein 7)
- WDR11 (WD repeat domain 11)
- WT1 (WT1 transcription factor)
- WWOX (WW domain containing oxidoreductase)
- ZFPM2 (zinc finger protein, FOG family member 2)
- ZMYND15 (zinc finger MYND-type containing 15)
